Relations of Homo sapiens OGT in MSigDB transcription factor motif sets, through Pathway Commons

OGT has its expression controlled by FOXA1; FOXO4; HSF1; LEF1; MYC; NFIL3; PRRX2; SP1; TAL1; TCF3; VSX1; ZIC2; ZIC3.